Tumor Progression
Homo sapiens, DisGeNET, all sources

UMLS: C0178874
Class: Neoplastic Process

Score 0.1 to 0.3 (243):
ACTB, AGER, AKT1, ALCAM, ALDH1A1, ANXA1, ANXA2, APC, XIAP, KLK3, AR, ATM, CCND1, BCL2, BMI1, BRCA1, BRAF, BRCA2, BSG, CA9, DDR1, CAV1, RUNX3, CD44, CDH1,
CDK2, CDK4, CDKN2A, CDKN2B, CEACAM5, CLU, CCN2, CTNNB1, CTSB, E2F1, EGF, EGFR, EGR1, EPHA2, EIF4E, EPAS1, EPHB2, EPO, ERBB2, ERBB3, ERG, ESR1, ESR2, ETS1, EZH2,
F2R, F2RL1, F3, PTK2B, FASN, FGF2, FGFR3, FGFR2, FGFR4, FHIT, FOXM1, FLT1, FN1, MTOR, GABPA, CXCL1, HGF, HIF1A, HMGB1, HMGA1, HMOX1, HSF1, HSPA5, HSPB1, HSPB2,
HSP90AA1, TNC, ICAM1, IFI27, IFNG, IGF1, IGF1R, IGF2, CCN1, IL1A, IL1B, IL6, CXCL8, CXCR2, IL10, IL17A, ILK, CD82, KDR, KIT, KRAS, L1CAM, STMN1, LCN2, LDHA,
LEP, LGALS1, LGALS3, LOX, LOXL2, EPCAM, SMAD4, MCL1, MDM2, MET, MGMT, MLH1, MMP1, MMP2, MMP7, MMP9, MMP11, MMP14, MST1R, MT-CO2, MUC1, MUC4, MYC, MYCN, NFE2L2,
NGF, NME1, NOTCH1, YBX1, NT5E, NTRK1, SERPINE1, PCNA, ABCB1, PIK3CA, PIK3CB, PIM1, PIK3CD, PIK3CG, PIN1, PKM, PLAU, PLG, PLK1, PPARG, MAPK1, MAPK3, PSMD9, PTEN, PTGS2,
PTHLH, PXN, RAC1, RAF1, RET, RPE65, S100A4, SATB1, CCL2, CCL5, CXCL12, SIX1, SKP2, SNAI1, SOX2, SPARC, SPP1, STAT1, STAT3, STK11, ZEB1, TERT, TGFA, TGFB1, TGFBR2,
THBS1, TIMP1, TLR4, TNF, TP53, TWIST1, UVRAG, VDR, VEGFA, VEGFC, VHL, EZR, VIM, XIST, CXCR4, TFPI2, HMGA2, TP63, NRP1, PROM1, NR1I2, SPHK1, HSPB3, MTA1, KLF4,
GDF15, ZEB2, NDRG1, YAP1, ZNRD2, PDPN, POSTN, KHDRBS1, DCTN6, HPSE, CKAP4, PTP4A3, TBC1D9, USP22, SIRT1, TNFAIP8, PDCD4, HIPK2, SETD2, CD274, FOXP3, TMED7, WWOX, TUG1, ACKR3,
VTCN1, CD276, MTDH, MACC1, TICAM2, MALAT1, MIR126, MIR145, MIR200C, MIR204, MIR21, MIR34A, HOTAIR, CD24, TMED7-TICAM2, MTCO2P12, H3P23, H3P10

Score below 0.1, mostly text-mined (3622):
AHR, ALK, CDKN1A, CSF2, CTTN, ESRRA, GLI1, HDAC1, IDH1, LGALS3BP, SMAD3, MDM4, MRC1, NRAS, NTSR1, PTPA, PVT1, RASA1, ST14, WNT5A, ZFP36, LGR5, BECN1, NRP2, MBD2,
CLDN1, MMRN1, PSAT1, NOX4, TLR9, FBXW7, MIR31, PARP1, JAG1, AQP3, ATF4, BAX, CD151, CDKN1B, CLDN7, CTNND1, CUX1, DPP4, EIF4G1, EFEMP1, GPI, CXCR3, FOXA1, HOXB9, IGFBP2,
IGFBP3, IL11, KISS1, PEBP1, PAK1, PDCD1, POU5F1, PROS1, PTK2, S100B, CXCL5, SDC1, FSCN1, SOD2, AURKA, TFAP2A, TIAM1, PTTG1, CD163, SEMA4D, AGR2, CXCR6, CBX7, ARHGAP24, DNER,
NEAT1, MIR100, MIR195, MIR200A, MIR200B, MIR210, POU5F1P3, POU5F1P4, COMMD3-BMI1, AGTR1, ANGPT2, FAS, CALR, CASR, RUNX2, RUNX1, CRK, MAPK14, CSF3, CYP19A1, DDX3X, EDNRA, ETV4, FGFR1, FOXO3,
FLOT2, GATA3, HRAS, INSR, JUN, LMNA, SMAD2, SMAD7, MCAM, MSN, NFKB1, NTS, PDGFRA, PLAG1, MAPK8, PRL, RAB27A, RAD51, RELA, S100A1, S100A7, SET, SLC2A1, SOX9, SRC,
STAT5B, TAC1, TGFBI, TMPRSS2, TP73, TXN, AIMP2, ARID1A, IFITM1, TNFSF10, TNFRSF6B, SQSTM1, LPAR2, IL32, NPEPPS, KIF14, EDIL3, DLC1, FERMT2, CHEK2, DKK1, DICER1, ANGPTL2, SPDEF, PELP1,
IL23A, MEG3, PAG1, EIF5A2, GAS5, GORASP1, SLC52A2, AFAP1-AS1, PWAR1, LIN28B, MIR144, MIR146A, MIR148A, MIR205, MIR206, CDKN2B-AS1, AKT2, APAF1, ARHGDIB, AXL, BDNF, CCND2, CD47, ADGRE5, CDX2,
CFL1, CHI3L1, CREBBP, CSF1, CSF1R, CTBP2, DAG1, DCC, EIF4EBP1, EPHA1, ERBB4, EREG, FLNA, FLT4, FOS, GH1, GPER1, GRN, GSTP1, GTF2H1, HPGD, HPN, HSPA4, IL4, CXCL10,
KCNH2, KRT8, KRT19, LIMK1, LPA, MITF, MME, MSH2, NOS2, DDR2, PCSK6, PRKN, PGR, PPARA, RRAS, SAI1, SLC16A1, SNAI2, SOAT1, SOX4, SYT1, TGFBR1, TIMP3, TSPAN8, HSP90B1,
ADAM12, NCOA3, FZD4, RECK, IQGAP1, EBAG9, AURKB, ADGRG1, GRAP2, NTN1, ROCK2, AKT3, MSLN, AHSA1, SUB1, COPS5, UBE2C, KLRK1, KDM1A, NUP62, BRMS1, RNF19A, WWTR1, POLDIP2, ADGRE2,
RRM2B, IL22, F11R, ANGPTL4, DCTN4, GDE1, ANO1, WNK1, FSD1, LIN28A, COL18A1, FSD1L, IL33, FOXK1, GPRC6A, TINCR, NCR3LG1, MIR125A, MIR137, MIR143, MIR149, MIR155, MIR183, MIR224, MIR25,
MIR29C, MIR375, MIR193B, MIR630, CCR2, KLRC4-KLRK1, ADAR, ADRA1A, ADRA2B, AFP, ALB, ANXA7, AQP5, ARNT, BCL2L1, BRS3, CASP8, CAV2, CD63, CHGA, CHUK, CCR5, VCAN, CTSL, CYP27B1,
DAP, NQO1, EDN1, ENO1, EPHB4, EPOR, EPS8, ETV5, FAP, FHL2, FOXC1, FOLH1, GAS6, GJA1, GLI2, GPR42, GSK3B, GZMB, HDGF, HLA-G, HSPD1, CXCR1, IDO1, IRS1, ITGA2,
ITGAM, JAK1, KPNA2, RPSA, LGALS7, LRP1, MAD2L1, KMT2A, MMP3, MMP12, MUC2, NEDD9, NEK2, P4HB, PDK1, PGF, PGK1, POU2F1, PPARD, MAP2K7, PROX1, LGMN, PTCH1, PTN, PTPN11,
RB1, OPN1LW, RDX, ROCK1, RRM2, S100A8, SCD, CCL3, CCL20, SDCBP, SELE, SGK1, ST6GAL1, SKI, SLC9A1, SLC22A1, SLPI, SNCG, SREBF1, SST, SSTR4, SYK, ADAM17, TAGLN, TGM2,
THBS2, TMSB4X, TP53BP1, TXNRD1, TYR, XBP1, YY1, ZNF217, FOSL1, MIA, BAP1, FZD7, TNFRSF25, ADAM9, BCL10, TRIP13, SLIT2, KL, NHERF1, ADIPOQ, ADAMTS1, BAG3, PTGES, CXCL14, BCAR1,
CLOCK, KEAP1, FGF19, TUBB3, PRMT5, MRPL28, KDM5B, FGL2, BRD8, RASSF1, MGLL, BRD4, LPAR3, SMUG1, SNHG1, HAVCR1, HPGDS, MCAT, NXT1, RSF1, XAF1, TRPM7, LAPTM4B, TMPRSS4, SMYD2,
AICDA, MIB1, CIP2A, TRIB3, LGR6, MUL1, PEAK1, TET1, MIEN1, FOXD2-AS1, HAVCR2, CYTOR, MRGPRX3, MRGPRX4, GPR151, DAB2IP, CBLL2, OXER1, DDX53, MRGPRX1, LYPD5, MIR106B, MIR132, MIR140, MIR141,
MIR150, MIR182, MIR203A, MIR215, MIR221, MIR222, MIR223, MIR27A, MIR27B, MIR320A, VN1R17P, GPR166P, MIR486-1, UCA1, LGALS7B, MIR675, SNHG16, TMX2-CTNND1, LOC110806263, H3P9, ABL1, ACVRL1, ADAM10, AGT, ANGPT1,
ANPEP, APEX1, AREG, BMAL1, AZGP1, BGN, BMP2, TSPO, C1QBP, CAT, SERPINH1, CCNE1, CD36, CDC42, CDK5, CDKN1C, CEACAM3, CEACAM7, CHEK1, CMA1, CRP, CTLA4, CTSD, CTSK, CTSS,
DAB2, DCN, DDX5, DECR1, DNMT3B, DPT, TYMP, EIF4A2, ELAVL2, ELAVL1, ELK1, MARK2, ENG, EPHA3, ERCC2, EWSR1, FEN1, FGF3, FOXC2, FLI1, FOSB, G6PD, GNA12, GRM1, GRP,
GSTM1, GSTT1, HAS2, HNRNPU, HOXB7, HSPA2, HSPG2, HTC2, IGFBP7, IGSF1, IL15, IRF7, ITGA5, ITGAV, ITGB4, LASP1, LEPR, LGALS4, LIF, MDK, MEN1, MKI67, CD200, MSH3, MUC5AC,
MXI1, MYB, MYBL2, MYD88, NF1, NF2, GNE, NME2, NOP2, NPM1, NTRK2, OGG1, TNFRSF11B, OSM, P2RX7, P4HA1, PAWR, PAX6, PEG3, PFKFB3, PML, PRKAB1, PRKDC, PRNP, PSG2,
PTBP1, PTK6, PTPN13, PTX3, MOK, RAP1GAP, ROS1, S100A9, SRSF3, SMARCA1, HLTF, SMARCA4, SPINT1, SPOCK1, STAT5A, STIM1, TACR1, TBX3, PRDX2, TFRC, TGFB3, NKX2-1, TLR3, TLR5, TPT1,
CRISP2, TSC1, TTF1, TYMS, VCAM1, WNT1, BTG2, LEPQTL1, SLC7A5, NR0B2, SOCS1, RAB11A, CCN4, F2RL3, ZBED1, DCLK1, MTA2, LONP1, PCLAF, GAB2, SCO2, ABI1, HDAC6, TRIM28, RNF41,
FLOT1, PAK4, RACK1, SEMA3C, CIB1, KAT5, OLFM4, PDLIM5, GNA13, PLK4, PLAC1, SMR3B, FSTL1, KLF8, ZHX2, SMG1, TRAM1, SUZ12, TRIM29, LATS2, NOX1, FOXP1, DKK3, RBMS3, MCTS1,
UHRF1, RMC1, HSPA14, TRPV2, PTOV1, DDIT4, SLC52A1, NSUN5, MMP26, MUC13, PNO1, PMEPA1, PCBP4, SALL4, DANCR, MTA3, INTS2, PREX1, CCAR2, GOLPH3, CDCP1, TBL1XR1, SHCBP1, NAA25, KISS1R,
SPZ1, ORAI1, WNT3A, CDCA2, TMPRSS6, PRSS55, HOXA11-AS, SOX2-OT, PWAR4, MIR107, MIR139, MIR17, MIR20A, MIR214, MIR29A, MIR301A, MIR30A, MIR32, MIR335, MIR146B, SPRY4-IT1, ACP5, ADM, ADORA2B, AP2A1,
ALOX5, AMFR, ANXA5, APOA1, AQP1, ARRB1, ARSA, STS, ASAH1, BACH1, BAG1, BCYRN1, CEACAM1, BMP4, BMP6, BMP7, BST2, KLF5, BTG1, C5AR1, VPS51, CAPNS1, CASP1, CASP9, CD34,
CD40, CD69, CD74, CDK1, CDC25A, CDH2, CDH11, CDH17, CDKN3, CHKA, CISH, CCR6, KLF6, MAP3K8, CLDN4, CRKL, CSTA, CTBP1, CXADR, CYP1B1, CYP24A1, DAPK1, BRINP1, DLX2, DLX4,
DMD, ATN1, DSG2, DUSP1, E2F4, ECM1, EDNRB, EEF1A2, ERN1, ETS2, EYA3, FABP4, BPTF, FBLN1, FGF13, VEGFD, FOXO1, NR5A2, FUT4, XRCC6, GAPDH, GDF2, GDNF, GNAS, FFAR1,
GRB2, GRB7, H2AX, HAS1, HAS3, HELLS, HIC1, HK2, HLA-A, HNF4A, HNRNPA1, HOXA1, HOXA10, HSPA1A, HSPA1B, IRF8, IL1RN, IL4R, IL6ST, IL11RA, IL13, IL13RA2, IL18, IRF1, ISG20,
ITGB1, ITGB3, JAK2, JUNB, JUND, KCNH1, KIFC1, LDHB, LUM, TACSTD2, MAZ, MGP, CXCL9, MMP10, ABCC1, MSI1, MST1, CEACAM6, DRG1, NELL1, ROR1, PA2G4, PRDX1, PAX2, PDGFRB,
PDPK1, SERPINF1, PFN1, SERPINB5, POMC, PPL, PPP2R1A, PRKAA1, PRKAA2, PRKCA, PRKCB, PRKD1, PRSS3, PSMD4, PTPN6, PTPN12, RAP1A, RAP2A, RARA, RARB, RBP1, REN, ROBO1, RPS6KA1, S100A2,
S100A6, SAA1, MAPK12, CCL18, SEMA3F, SFRP1, ST3GAL1, SLC3A2, SLC5A5, SRF, SRY, SSTR2, STC1, TBX1, TAFAZZIN, TBX2, TCF7L2, TFAP2C, TFF3, TGFB2, THBD, TIMP2, NR2C2, SCGB1A1, VEGFB,
VIP, VWF, NSD2, WNT2, XPC, USP7, TAM, SPARCL1, SNHG3, CAVIN2, CUL4A, KHSRP, TNFSF11, STC2, NCOA1, EIF3A, RIPK1, ADAM15, TRIM24, CDK5R1, APLN, GPRC5A, USP14, ARHGEF2, MSC,
PDLIM7, AIM2, AKAP12, MICAL2, KDM4A, SEMA3E, HDAC9, MTSS1, MFN2, NR1I3, KIF20A, NAMPT, TOB1, G3BP1, PDZK1IP1, ABCC4, SPON2, VAV3, TACC3, MERTK, UBD, LAMTOR5, IGF2BP1, PTGES3, NES,
NEU3, LILRB1, PPARGC1A, MALT1, GADD45G, MLLT11, TMED10, DNAJB4, PKP3, WIF1, VASH1, KDM6B, JMJD6, SATB2, SIRT3, POFUT1, SRRM2, SH3BP4, NUPR1, GREM1, BBC3, DKK4, AGO2, IL37, IL17B,
RGCC, CARD10, ERO1A, EFEMP2, STOML2, TRAT1, LINC00328, LEF1, CLEC1B, TLR7, PLAC8, TNFRSF12A, SIRT7, MPC1, KRT20, EGLN1, SYTL2, TESC, PBRM1, LGR4, MCM10, TRPV6, OTUB1, AGK, ADCY10,
PBK, DIABLO, RETN, SPHK2, PCDH10, PRUNE1, BCL11B, TRPM8, FTO, DCTPP1, DERL1, FER1L4, PDGFD, CPEB4, ITIH5, SETD7, HM13, AKT1S1, MAK16, KDM2B, PHF5A, MUC16, FOXQ1, LMTK3, CTHRC1,
ANIB1, PPARGC1B, PAQR3, ZEB1-AS1, ALKBH3, SBF2-AS1, TMED10P1, STING1, USP17L2, FEZF1, MIR106A, MIR122, MIR142, MIR154, MIR15A, MIR18A, MIR187, MIR216A, MIR22, MIR93, MIR96, MIR98, MIR17HG, PIM3, ZFAS1,
MIR133B, MIR148B, MIR340, MIR383, MIR451A, MIR494, MIR495, MIR503, MIR506, MIR483, CRNDE, NME1-NME2, MIR613, MIR622, MIR623, KRT8P3, MIR802, MIR874, TRAP, MICA, LINC-ROR, CCAT2, CDR1-AS, H3P17, ACP3,
ACTL6A, ACTN1, ADA, ADAM8, ADCY7, ADRB2, AKR1B1, ALPI, ALPP, BIN1, ANG, BIRC3, BIRC5, APRT, RHOA, ARHGAP1, ARR3, ASNS, ASS1, ATOX1, BARD1, BCL9, BNIP3, FOXL2, BUB1B,
CALD1, CALM1, CALM2, CALM3, CAMP, CAPN1, CAPN2, CASP3, CBR1, CCK, KRIT1, CCND3, CD14, CD28, ENTPD5, CDC20, CDC25C, CDC27, CDH6, CDH13, CDK6, CDK7, CDX1, CEBPD, CENPA,
CENPF, CETN1, CHRNA4, CKS1B, CCR7, LTB4R, PLK3, COL5A1, COL11A1, COL11A2, CLDN3, CREB1, ATF2, CSE1L, CSPG4, CYLD, DACH1, DGKA, DES, DMBT1, DMP1, DNM2, DNMT1, DNMT3A, DPYD,
DUSP2, DUSP4, DUSP5, DUSP6, ECT2, S1PR1, LPAR1, EFNB2, EIF4A1, ELF5, ELK3, STOM, EPHA7, EPHB1, ETV1, EXT1, FABP7, FANCF, FCGR2B, FCGR3A, FCGR3B, FGF9, GPC5, FGR, FH,
FOXD1, FOXJ1, FLT3, FOLR1, FPR1, GAST, FUT8, GAB1, GATA4, GATA6, KAT2A, GFAP, GHR, GHRH, GJB1, GPC3, GCLC, GLS, GNAQ, GPC1, GPX2, ARHGAP35, MSH6, HCK, HDAC2,
HDLBP, HGFAC, HMMR, NR4A1, HNRNPK, HOXA9, HOXA11, HOXB2, HOXB5, HOXC8, HOXD10, AGFG1, HSPA9, HSPE1, IAPP, ID1, IFI16, IFNA1, IFNA13, IFNB1, IKBKB, IL2, IL2RA, IL6R, IMPDH2,
ING2, INHA, EIF3E, ISL1, KLK1, KRT17, LAMA4, LAMC2, LGALS9, LIMK2, LRP6, LRP5, LSAMP, BCAM, LY9, TM4SF1, MARCKS, MXD1, SMAD5, MAP2, MAX, MAP3K3, RAB8A, MFAP1, MICB,
NR3C2, MMP15, MMP16, MOS, MRE11, MSR1, MT-ND5, MTTP, MUTYH, MYLK, MYO5A, NBL1, NCAM1, NEU1, NEUROD1, NFATC1, NGFR, NNMT, NOS1, NOTCH2, NOTCH3, NUCB2, OLR1, OPRM1, SLC67A1,
P2RY2, PAEP, PAX3, PAX5, ENPP2, PECAM1, PFKFB4, PGAM1, ABCB4, PHF1, SERPINA1, PITX1, PLA2G2A, PLA2G4A, PLAUR, PLCG1, PLD1, PLEK, PLXNB1, PODXL, POU1F1, PPIA, PPP1R7, PPP1R10, PPP5C,
PRKAR1A, MAPK7, MAP2K1, MAP2K3, KLK7, KLK6, HTRA1, KLK10, PTGDS, PTGER2, PTPN1, RAB5A, RAB13, RAB27B, RAC3, RAD51C, RAG2, RARRES2, RBP2, RECQL, REL, RNASE3, RPA2, RPS6KA2, RPS6KA3,
S100A10, S100A11, S100A12, CCL7, CCL21, SDC2, SEL1L, SFRP2, SRSF2, SIAH2, SLC6A2, SLC20A1, SOD1, SOX11, SP1, SPG7, SPINK1, SREBF2, MAP3K7, TCF4, HNF1B, TCF3, TERF1, TFAP2B, TFF1,
TGFBR3, THY1, TIMP4, TLR2, TSPAN7, CLEC3B, TNFRSF1B, TRAF2, TRPM2, TSC2, TSG101, UBE2I, SUMO1, UCP1, UQCRFS1, USF2, VCP, VDAC1, TRPV1, VTN, WAS, WIPF1, WEE1, WNT2B, WT1,
XRCC1, XRCC5, YES1, MZF1, PCGF2, TRIM25, ARHGEF5, CCDC6, FXR1, AXIN1, MAD1L1, UXT, DYRK2, RGS5, PPM1D, PIK3R3, MMP23B, MMP23A, BHLHE40, HSD17B6, TNKS, IRS2, MARCO, TNFSF13, TNFRSF11A,
SOCS2, DLEU2, TIMELESS, LIMD1, SOCS3, CLIC3, TM4SF5, SEMA5A, SPAG9, CLDN6, DIRAS3, USP8, SLC16A4, SLC16A3, TMSB10, DLGAP1, DLG5, NOG, MAPKAPK2, PIWIL1, GPR55, LIPG, ABCG2, RASAL2, TBPL1,
RAB3D, MACROH2A1, CHD1L, APOBEC3B, PRDX6, RNF7, TRAF4, KLK4, ISG15, VGLL4, HDAC4, USP15, MVP, RBX1, ABCB6, TSPAN1, LRPPRC, TNK2, PSME3, TRIM13, SEMA3A, SPAG11B, FAM3C, HAX1, GPNMB,
FST, HOXB13, NCOA2, CIB2, ANP32B, PROCR, CXCL13, IGF2BP2, SPINT2, CTCF, TNFSF13B, CHL1, GIPC1, GJB6, WASF3, PGRMC1, NMU, MMP24, RALBP1, ERP29, STIP1, COPS6, KCNQ1OT1, SLC27A4, LILRB4,
WWP1, PRSS23, PTENP1, FZD10, PARK7, CBX3, ITGA11, MORC2, USP33, EPB41L3, CIC, LPIN1, EXOC7, WWC1, SIN3B, LARP1, COTL1, CBX5, NNT, SGK3, CADM1, PRKD2, SOSTDC1, SH2B1, APPL1,
SERBP1, NOC2L, DGCR5, FBXO8, CNNM4, MYOF, AGO1, LAT, SND1, LAMP3, MTBP, RABGEF1, TMEM97, EML4, IGHV1-12, BZW2, BRD7, RACGAP1, PARVB, SENP1, STRN4, EEF2K, UBIAD1, NOP53, ASAP1,
GMNN, ATL1, GAL, ING4, SDF4, DNAJC27, ZBTB7A, CHST15, TRIM33, RTEL1, SPA17, FXYD5, DUOX1, DCUN1D1, TREM1, SOX18, TERF2IP, DGCR8, TET2, NSUN2, WRAP53, PRMT6, PSPC1, IMP3, ZNF654,
SAGE1, SOX6, DEPDC1, CCDC88A, KDM3A, HDAC8, SULF2, LXN, TIGAR, RAB25, PAK5, SMURF1, CEMIP, S100A14, NDRG2, SLC12A5, HACE1, MRTFA, USP28, METTL14, ANKRD36B, SUGP1, CXCL16, MIIP, SOX17,
CPEB1, TMPRSS3, DDA1, GGCT, HMGN5, TIPE2, MCPH1, CAMKMT, TLCD3A, NANOG, LINC00472, GRHL2, ESRP2, ASRGL1, CDK5RAP3, LIMD2, NECTIN4, MAP1LC3B, NUAK2, SESN2, MAGT1, KAT8, TCHP, HSDL2, CCDC54,
ARHGEF39, TSLP, MCU, LINC00473, EGLN3, PRRT2, AZIN2, MYSM1, MMP21, CPXM2, ZG16B, TBC1D16, HMGB4, KLF17, ACVR1C, CD200R1, SLCO6A1, CKS1BP7, S100A16, PIWIL4, IL34, KIF18B, ASPRV1, PEBP4, MIR124-1HG,
SLC5A8, FSIP1, RASSF6, DACT2, NLRC3, FBXO45, TIGIT, FBXL19-AS1, CAVIN1, CXCL17, EPHA6, TRIM59, FFAR4, GADL1, RSPO2, GSTK1, MIA3, LIAT1, LINC00511, HAGLR, LINC01194, MIRLET7B, MIR10B, MIR130B, MIR15B,
MIR184, MIR188, MIR199B, MIR19A, MIR211, MIR212, MIR217, MIR23A, MIR23B, MIR296, MIR30C2, MIR30D, MIR99B, MIR135B, MIR372, SUMO1P3, MIR361, MIR378A, MIR423, MIR424, MIR425, MIR31HG, MIR448, MIR363, MIR409,
MIR485, MIR493, MIR517A, MIR501, SNHG6, NORAD, CXADRP1, SPAG11A, SNHG20, MIR542, MIR590, MUC5B, DNLZ, HULC, MIR671, MIR766, MIR543, MIR760, TMPO-AS1, MIR1246, MIR1297, MIR1290, ZEB2-AS1, MIR761, CBR3-AS1,
DSCAM-AS1, CCAT1, NNT-AS1, PCAT1, LSINCT5, PRNCR1, FOXCUT, PCAT7, SNHG14, NAT2, ABCA4, AOC1, ACACA, ACADM, ACAT2, ACLY, ACTA2, ACTN4, ACVR1, ACVR2A, ACY1, ADARB1, ADCYAP1R1, PLIN2, ADH1A,
ADH5, ADORA1, ADORA3, ADRA1D, ADRB3, GRK2, ADSL, AP2B1, ACAN, APLNR, NR0B1, AHSG, AIF1, AK2, ALDH2, ALDH1B1, ALOX12, ALOX15, AMBP, AMPD1, ANXA3, ANXA4, ANXA6, BIRC2, APLP2,
APOC1, APOC3, APOD, APOE, APP, FASLG, ARAF, TRIM23, ARG1, ARG2, ARHGDIA, ARL2, ARRB2, ASCL1, ASCL2, ASL, ASPA, ATF3, ATP2A2, ATP2B1, ATP4A, ATP5F1A, ATP5F1E, ATP5PF, ATP6V0C,
ATP7A, ATR, AZU1, ADGRB1, BCAT1, BCHE, BCL2A1, BCR, BMP3, BOK, ZFP36L2, BST1, BTF3P11, BTK, BUB1, C5, MPPED2, CA8, CA11, CA12, CACNA1S, CALCA, CALCR, CAMK2A, CANX,
CAPG, CAPN3, CAPZB, CASP2, CASP5, CBL, CCA1, CCKBR, CCNB1, CCNG1, CCNG2, CCNH, CCT6A, CD6, CD8B, CD9, TNFRSF8, ENTPD1, CD58, CD59, CD68, CD81, CDA, CDC6, CDH5,
CDKN2C, CDO1, CEBPA, RCC1, CHD1, CHD3, CHD4, CHM, CHRM3, CHRNB4, CKB, CKS2, CLIC1, CLN3, CCR4, CMKLR1, CNR1, CNR2, CNTN1, COL1A1, COL10A1, COL12A1, COL17A1, COMP, SLC31A1,
COX8A, CP, CPE, CPM, CPOX, CPS1, CRABP2, CRH, CRHBP, CRHR2, CRY1, CRYM, CSK, CSNK2B, CST3, CST6, CTNNA2, CTSH, CTSZ, CYP2D6, CYP2J2, CD55, DAPK3, DAXX, ACE,
DCT, GADD45A, DDIT3, DEFA1, TIMM8A, GSDME, DGUOK, SEPTIN1, DIO3, DKC1, DLG2, DNAH8, DOCK1, DOCK2, DPEP1, DPYSL2, DPYSL3, DRD2, DSC1, DSC2, DSC3, DSG1, DSPP, HBEGF, DVL1,
DYRK1A, E2F3, EBF1, ECE1, EDA, EDN3, EFNA1, EFNA2, EFNA5, EFNB1, EIF4B, EIF4G2, EIF5A, ELANE, ELAVL3, ELF1, EMP3, EMX2, EP300, DMTN, EPHA4, EPHB6, EPS15, NR2F6, EYA4,
ERCC3, ERCC4, ERCC5, ESRRB, ESRRG, ETV6, MECOM, EYA2, F9, F10, FABP5, FANCC, ACSL1, FAT1, FBLN2, FBP1, FKTN, FDPS, FER, FGD1, FGF1, FGF5, FGF8, FKBP4, FOXF1,
FOXF2, FOXD4, FOXD2, FLII, MLANA, FMR1, FOSL2, FXN, FRA16D, FRG1, FSHR, FUCA1, FUS, FUT1, FYN, GABRA3, GABRP, B4GALNT1, GALNT3, GAS1, GCNT1, GCNT2, MSTN, GEM, GFER,
GFI1, GFRA3, GGT1, GHRHR, GHSR, GJB2, GCLM, GLO1, GMDS, GNA11, GNAI2, GOLGA1, GOLGA2, GOT2, SFN, CCR10, MCHR1, GPR39, GRK5, GPX1, GPX3, GRIA3, GRINA, NR3C1, GRM3,
CXCL2, CXCL3, PDIA3, GRPR, GSN, GSTM2, GSTM3, GSTM5, GUCY2C, GUK1, GUSB, GYG1, HCLS1, HTT, HGD, NRG1, HIVEP1, HK1, HLA-B, HLA-C, HLA-DRB1, HLA-E, HMGB3, HMGCS2, ONECUT1,
HNRNPA2B1, HNRNPC, HNRNPD, HNRNPH1, HNRNPL, HOXA5, HOXC@, HOXC6, HOXD@, HOXD13, AGFG2, HRH1, HES1, HSD17B2, HSF2, HSPA1L, HSP90AA2P, DNAJB1, HTN1, HYAL1, IARS1, ID4, IDH2, IFIT2, IFIT1,
IFIT3, IFN1@, IFNGR1, IGFBP4, IGFBP5, IL2RB, IL5, IL7, IL9, IL15RA, IL16, TNFRSF9, ILF3, INCENP, ING1, INSM1, IRF2, ITGA4, ITGA9, ITGAX, ITGB2, EIF6, ITPKB, IVL, JAG2,
JUP, KCNA1, KCNA5, KCNJ3, KCNJ4, KCNJ11, KCNN4, KCNQ1, KHK, KIF3C, KIR3DL1, KLRD1, KIF22, IPO5, KRT7, KRT13, KRT18, LAG3, LAMA2, LAMB1, LAMC1, LAMP1, LAMP2, LBR, LCP2,
LIFR, LIMS1, LIPC, LLGL2, LMO2, LMX1B, LPL, LTA, LTBP2, LTBP3, LTF, LYZ, MAFG, MAGEA3, MAGEA11, MAL, MAP4, MB, MBL2, MCM2, MCM5, MCM7, SMCP, MECP2, MEF2D,
MEOX1, MFGE8, MGAT3, MGAT5, SCGB2A2, KITLG, CD99, TRPM1, MMP17, MMP19, MPZ, MYO1B, MSMB, MSX1, MSX2, MT1B, MTAP, MT-CO1, MT-ND4L, MTNR1A, MTNR1B, RNR2, MUC6, MMUT, MYCL,
MYH9, MYH10, MYOD1, PPP1R12A, NUCLEOLIN, NELL2, NEO1, NEU2, NFATC2, NFATC3, NFIL3, NID1, NIT1, NME4, NODAL, NOS3, CNOT2, CCN3, NOVA1, NPR3, NPTX1, NRCAM, NRDC, NRF1, ROR2,
NUP98, NR4A2, ODC1, OGN, OPHN1, CLDN11, OTX2, OXTR, P2RX5, FURIN, SERPINB2, PAM, PARN, PDCL, PBX3, PC, PCDH8, PCK1, CHMP1A, CDK16, PDC, PDCD2, PDE4A, PDGFA, PDHA1,
PER1, PHB1, SLC25A3, PHKB, PHKG2, SERPINE2, PIGA, PIGR, PIK3C3, PITX2, PKLR, PKP2, PLA2G1B, PLAGL1, PLCB4, PLCL1, PLD2, PLSCR1, PMAIP1, PMP22, PRRX1, PNN, PON2, PPA1, MED1,
PPID, PPP1R1A, PPP1R3A, PPP1R8, PPP2CA, PPP4C, PRF1, SRGN, PRG2, PRKCD, MAPK4, MAPK6, MAPK9, MAP2K2, PRLR, PRSS1, PRSS2, PRSS8, PRTN3, PSAP, PSEN1, PSMB4, PSMD5, PSPH, TAS2R38,
PTGIS, PTH, PTGS1, PTK7, PTMA, PTPRC, PTPRG, PTPRN2, PTPRZ1, PVR, NECTIN1, PYCR1, RAB2A, RAC2, RAD9A, RAD21, RAD52, RAN, RAP2B, RARRES1, RASA2, RASGRF2, ARID4A, KDM5A, RBBP5,
RBBP8, RBL2, RBM3, RCN2, REG1A, REST, RFC3, RFX1, RGS1, RGS4, RGS10, RGS16, RHEBP1, RHEB, RHO, RIT1, RNASE1, BRD2, RNF5, SNORD15A, RPA1, RPA3, RPL5, RPL6, RPL15,
RPL34, RPL36A, RPS4X, RPS6KB1, RPS6KB2, RPS19, RRAD, RXRA, SORT1, SAA2, SCN1A, SCN4B, CCL4, CCL22, CXCL6, CXCL11, CX3CL1, SDHB, SELP, SELPLG, SEMG1, SRSF1, SRSF5, SRSF6, ITSN1,
SHBG, SHH, SHMT2, SIAH1, ST3GAL4, ST3GAL3, ST8SIA1, SIX3, SKP1, SLC1A5, SLC2A3, SLC2A4, SLC2A5, SLC4A2, SLC12A3, SLC22A3, SLC22A4, SLIT3, SMARCA2, SMARCB1, SMARCC1, SMPD1, SOX3, SOX5, SOX10,
SP3, SPAM1, SPI1, SPINK2, SPTAN1, SPTBN1, SRPK2, SSBP1, SSRP1, SSX2, SSX4, SULT1E1, STX1A, TACR2, TAF1, TAF4B, TAPBP, TARBP2, TBCC, HNF1A, TCF7, TCF12, TCF21, TRBV20OR9-2, TDO2,
TMBIM6, TEK, TERC, TERF2, TFAM, NR2F2, TFDP1, TFPI, TGFB1I1, TGIF1, THBS3, KLF10, TIA1, TIE1, TKT, TLE1, TLL1, TMPO, TNFAIP1, TNFAIP2, TNFRSF1A, TNXB, TOP1, TOP1P2, TOP2A,
TP53BP2, TPD52L2, TPH1, TPI1, TPM1, TPM3, TRAF6, HSP90B2P, TRH, TRIO, TRIP6, TRPC5, TRPC6, TRPS1, TSHR, TSPY1, TTPA, TUFT1, TNFSF4, TYRP1, U2AF1, UBE2N, UCHL1, UGT2B15, UGT2B17,
UMOD, UCK2, NR1H2, UQCRC2, KDM6A, UTY, VASP, BEST1, CORO2A, WNT3, WNT7B, WNT10B, WNT11, YWHAE, ZFX, ZIC1, CNBP, ZNF132, ZNF143, ZBTB16, PRDM2, PTP4A1, FZD5, SCLC1, SEMA3B,
RAB7A, DEK, NELFE, MAFK, SEM1, TUSC3, PSCA, STAM, CUBN, MFAP5, KMT2D, YEATS4, ALX1, CDK2AP1, PABPN1, ST8SIA2, CHAF1B, USP11, USP9X, NAA10, TKTL1, H4C9, CDC7, FZD1, FZD8,
H4C1, H4C4, H4C6, H4C12, H4C11, H4C3, H4C8, H4C2, H4C5, H4C13, H4C14, PLA2G6, PLA2G10, SPOP, ULK1, DOC2A, CUL4B, CUL1, SORBS2, GEMIN2, PPFIBP1, PPFIA1, CST7, LMO4, CDK10,
MKNK1, SCARF1, LY6D, RGS20, KLF7, USO1, UNC5C, PTCH2, DYNLL1, EIF3B, EIF3C, EIF3D, VAMP8, PEA15, HYAL2, B4GALT3, ABCC3, MBTPS1, URI1, EED, CTNNAL1, ADAM19, GPAA1, HRK, TNFSF9,
ADAM23, CD164, TNFRSF14, FGF18, INPP4B, CES2, CFLAR, CCN6, CCN5, LDB1, PER2, IER3, ARHGEF7, VNN1, FUBP1, EIF2B5, BUD31, AP1S2, MBD4, WASF1, USP13, PLOD3, TRPA1, SELENBP1, UBE2M,
ARTN, PRC1, SYT7, ANGPTL1, ASH2L, CLDN10, CLDN8, CLDN2, PKMYT1, USP2, USP10, NMI, LATS1, INA, RABEP1, ARHGEF1, PDCD5, EXO1, SCAF11, DDX21, XPR1, MYO18A, SOCS6, CNOT8, NHERF2,
LHX2, PPIG, RAB9A, COX5A, NCR2, MAP4K4, EIF2AK3, EIF4E2, ADAMTS4, ADAMTS3, ADAMTS2, EEF1E1, VPS4B, EI24, TP53I3, MRPL33, VPS26A, IER2, PDIA4, NCOR1, NCOR2, RGS6, CLCA2, IKBKE, PPM1F,
MDC1, SDC3, GREB1, PUM1, SETD1A, KMT2B, RASSF2, SCRN1, IP6K1, RNF40, LRIG2, MED24, MAGI2, FCHSD2, TLK1, NUAK1, RBM8A, DLEC1, GFPT2, CRYZL1, WDR1, HS3ST1, USP3, FGFBP1, THOC1,
RCE1, HNRNPDL, CASP8AP2, SRA1, PDCD6IP, CHAF1A, PARP3, DNAJB6, SAE1, HUWE1, PTPRU, ACTR3, ACTR2, PPIF, SGK2, ARL4C, TRAP1, CLEC3A, EBI3, ABI2, ZNF197, TENM1, ALG3, MPHOSPH9, PSMD14,
PRG4, CTDSPL, GDF11, RCAN2, CDK2AP2, STUB1, NET1, SIGMAR1, APC2, DLEU1, CTPP, LANCL1, CNPY2, CCL26, KLF2, MICU1, IRF9, TUBB4B, ANAPC10, MYL9, CPQ, WFDC2, IFITM3, PGRMC2, C1D,
TIMM17A, ECI2, BAIAP2, CLEC10A, PIBF1, CREB3, CARM1, SEMA6B, SEMA4F, DDX17, ATG7, GLRX3, ARL6IP5, ARPC1A, HTATIP2, IFI44, SLC34A2, GNLY, TACC2, IFITM2, TXNRD2, PAIP1, PAICS, HEXIM1, SPAG5,
TXNIP, IGF2BP3, CAMKK2, CELF1, CD226, USP39, POLD3, OGA, NFAT5, PLK2, IQGAP2, MTHFD2, CCR9, HSPH1, UTP14A, FRS2, ALDH1L1, PPP1R17, PPP1R13L, CCL27, ADAM28, JTB, BLCAP, COPS8, SPIN1,
MORF4, EHD1, RAB40B, METAP2, IMMT, SLC27A5, SLC27A2, IL24, RAB35, RAB31, RIPK3, PIM2, OGFR, WWP2, CNMD, TOPBP1, TRIM31, ESM1, DIDO1, WDR5, ADAMTS5, RPP14, FAF1, PLAAT3, PSIP1,
ADAMTS6, MAP4K5, NISCH, ANXA10, AKAP13, DDX20, DUSP10, PDCD10, PADI2, PMF1, HRH3, FILIP1L, XPOT, PXMP4, CD300A, PHB2, GABARAP, GABARAPL2, RRAS2, CRIPTOP6, RHOBTB3, CPEB3, NTNG1, RUFY3, SACM1L,
MAPRE1, ATF6, SIRT2, KDM2A, FAIM2, KDM4B, PHLPP2, TNIK, PDS5B, IFT38, GGA2, WAPL, RRP1B, KDM4C, PEG10, NFASC, PLXND1, MPRIP, STAB1, ATG4B, ARL6IP1, MLC1, ARHGEF9, ARC, PHLPP1,
PDS5A, NEDD4L, USP24, NCS1, KCNH4, TARDBP, ABCB10, HEY1, CBX6, SEC11A, HEY2, MACF1, SCRIB, ZNF281, PRAME, RBFOX2, PSD4, CDK20, TSPAN12, DDAH1, CASP14, RIGI, FAM215A, CORO1C, DAPK2,
LDOC1, SLC7A11, PLA2G15, CEMIP2, TMEFF2, GABARAPL1, IL17RA, PANX1, FJX1, CBY1, CFAP45, SLC39A6, BAMBI, PRDX5, BACE2, FBXL2, ASF1A, PART1, WHRN, LETMD1, MXRA5, PTPN23, CLIC4, SAMHD1, TSLIG3A,
RWDD3, DNM3, KLK13, LRIT1, TES, PHGDH, FBXL4, FBXO22, EHF, GNL3, LHX6, CHIC2, AATF, RGS17, MYEOV, RNU1-1, HBP1, PABPC1, RNF11, CYFIP2, TPK1, ACAD8, SIGLEC7, ST6GALNAC4, KCNH5,
HCAR1, TNFRSF21, PCDH17, SRPX2, RND1, DIMT1, CRCP, ADAMDEC1, RPS6KA6, UBE2S, STK39, SGSM3, TOR2A, SLCO4A1, DLL1, LAMTOR2, NOB1, DBNL, COMMD5, ATAD2, PHPT1, LINC00339, PYCARD, FHOD1, TBK1,
OLA1, CNOT7, SNX10, TRA2A, CCDC106, LINC00312, NENF, PKN3, UBQLN1, SPANXA1, HUNK, ERVW-1, TAX1BP3, KLK14, KLK12, G0S2, MINK1, DUOX2, CHST11, IL20, IL21R, ARHGEF4, HP1BP3, DHH, CLEC4A,
SOST, ASCC1, ADIPOR1, RMDN1, IRAK4, A4GNT, EGFL7, HAO2, CKLF, ZNF639, PLCE1, CPA4, ABI3, KLF3, MAPKAPK5-AS1, GOLM1, TIMMDC1, SLC22A17, TLR8, DACT1, WT1-AS, ZMYND10, UBR5, ATRAID, SNX9,
YTHDF2, IP6K2, RHCG, LIMA1, NOP16, HIKESHI, DTL, CXXC5, VTA1, HDAC7, UFM1, CYRIB, METTL13, DPH5, KLF13, RTRAF, SF3B6, PTRH2, GINS2, ARID4B, MAP3K20, FGFRL1, PELO, ERRFI1, DPM3,
ANLN, ATAD2B, UGT2B28, DLL4, LZTFL1, MPHOSPH8, TRIM44, TRIT1, CNNM2, ESRP1, PGPEP1, BCOR, TEX10, RNF125, TMEM70, BANP, PINX1, LAMTOR1, PARPBP, MARCHF1, USP47, MOCOS, SUSD4, TMEM45A, AGGF1,
ARHGAP17, PIWIL2, CDCA8, SDAD1, RMDN3, ARL8B, YY1AP1, MRGBP, QRSL1, BRF2, HJURP, STYK1, HES6, MACROH2A2, UBE2Q1, ITLN1, FERMT1, ASAP3, TASP1, STAP2, ZNF407, SLC39A4, SYBU, URGCP, LIMS2,
WDR11, BTBD7, ATF7IP, PARVA, INAVA, PRR11, DCAF6, GSDMB, LMO3, ZNF395, ACSS2, ZC4H2, CMAS, ANGPTL8, ERBIN, RCC2, AJAP1, PDGFC, TEX11, KIAA1217, CTNNBL1, LRRC8A, METTL3, CCL28, INPP5E,
AKIP1, BDH2, COXFA4L2, DUSP22, MEPE, OTUD7B, CHPT1, SLC12A9, AKR1B10, CIAPIN1, PDXP, PNPLA2, CYSLTR2, KMT5AP1, PLXDC1, MCOLN1, GFOD3P, SMAGP, JPH3, TTYH1, CLTRN, RHBDD2, BIRC6, GATAD2B, ARID1B,
HEG1, KIDINS220, RPTOR, ZNF398, ARHGAP21, CRAMP1, ZNF687, ZNF492, LRRN1, ZBTB4, USP37, GBA2, PRX, GBA3, HAMP, GRHL3, RAP2C, OVOL2, KMT2C, SELENOK, ACE2, NTN4, HRH4, TRPV4, GNB4,
ZNF350, BRCA3, PROK2, CHP2, MCUR1, CENPK, VSIR, ADGRL4, CARD9, MLST8, ARHGEF28, NSD1, COP1, SIL1, MMP25, GREM2, CDH22, KLHL25, SPANXD, SPANXC, SMURF2, SMYD3, ILRUN, MICAL1, GINS3,
DEPTOR, MRPS5, MRPL41, RAPH1, RSRC2, MPPE1, BRD9, RASL11B, SLC2A11, CUEDC2, NUP37, AHNAK, ELOVL6, PPDPF, FA2H, EFHD2, TMEM43, BHLHE41, NOX5, HAUS3, CHPF, NLRX1, VEPH1, ZDHHC14, STEAP4,
ZNF322, MYH14, CARF, MMRN2, TMC5, AGBL2, UBA5, LPCAT1, CYBRD1, ADM2, L2HGDH, DHDDS, UBTD1, TUBA4B, SPSB1, HKDC1, FBXO11, RUNX1-IT1, ALPK1, RAB11FIP1, EPC1, ZKSCAN3, CXXC4, ULBP1, ADAM33,
WDR82, SRCIN1, KDM7A, WNT5B, SLC38A1, FBXO38, MAGED4B, SNX27, DIAPH3, CCNL2, VMP1, NETO2, RNF146, SHARPIN, KIF18A, PITPNM3, SH3BGRL3, CDCA3, CHST9, SOX7, DYNLRB2, DYNLRB1, RBP5, ATAD3B, RAB34,
CDCA7, RASSF4, EIF2A, IMMP2L, REG4, USP44, ZNRF3, PPP1R1B, ANTXR1, LOXL4, TMEM126A, RHBDD1, PHF6, BRMS1L, ECRG4, PROK1, LZTS2, SYVN1, HOPX, ACSS1, SNORD35B, IL38, DPY30, PPP1R9B, MYO18B,
LNX1, CBX2, RIOX2, ADO, ATOH8, MASTL, NUDCD1, SNHG7, FRMD5, RBM17, SNHG12, SNORD14B, SNORD14C, SNORD14D, SNORD14E, NKD1, CCNB3, STON2, CNOT12, FATE1, CEACAM21, STARD13, PYGO2, JPT2, SPSB3,
CREB3L1, CCDC34, ANKRD30A, PLXNA4, CABLES1, ALKBH8, CCNQ, MTG1, GLYATL1, TIMM50, MARCHF9, LEMD1, ARHGAP18, FOXP2, HTRA3, EGLN2, CAVIN3, PHF21B, NACC1, MTFR2, CDCA5, AHNAK2, MIR155HG, FMNL2, SLAMF6,
OSBPL5, C1QTNF1, VASN, CGAS, UHRF2, ALPK2, WDFY2, DNTTIP1, DIRC1, RBP7, IL22RA2, AGAP2, THEM4, RAB3IP, TWIST2, BORCS5, PRAP1, ANKRD22, CYP2R1, NXPE1, H4C16, SPPL3, ANKRD9, TPPP2, TC2N,
SLC25A29, MTFMT, DNAAF1, CMTM3, MSI2, CCDC43, CYB5D2, TIPE1, IQGAP3, BHLHE23, PIGU, ZNF280A, DIS3L2, NEU4, KCNH8, CHCHD4, LRRC15, TMEM207, TMPRSS11B, IL31RA, EMB, TAAR1, CD109, MUCL3, PRSS58,
UBXN2B, MAGEC3, AMER1, FOXR2, ACTRT1, MUC17, GATA5, GCNT7, ROMO1, CST11, CACUL1, MUC15, E2F7, LINC00355, LINC00052, RBFOX3, B3GALNT2, PDIK1L, RNF187, COMMD7, SIK1, PLB1, RMDN2, LBX2-AS1, CCDC80,
RNF38, CMTM8, SCFD2, MARVELD2, IRX2, AMOT, AMOTL1, FEZF1-AS1, AGR3, PRAG1, SPAAR, TRPV3, LINC00858, BICDL3P, DNAJB1P1, ZNF367, RMST, ARID2, CYP4Z1, APOBEC3A, GKN2, ARL13B, RPL22L1, TRIM65, FOLH1B,
TBATA, SKA3, SPATA13, ADGRF5, ARMC12, RBM24, RFX6, ATP6V0D2, IL27, FNDC5, RICTOR, EBF3, VXN, CASC2, NPNT, PTF1A, NUTM1, ASPM, ADGRF1, STK32C, H19, BCL9L, SLC39A5, SPRYD4, LINC00592,
EWSAT1, LINC00324, EPHA10, SLC9A9, SH3PXD2B, LINC00174, SNHG15, SCAI, MT1DP, RAB37, CLEC4D, RAB7B, HCAR2, ZC3H12D, NRBP2, NEK5, RD3, GPR149, ZACN, ZNF233, BMP8A, TMPRSS9, TMEM205, IL31, HMGA1P7,
SNHG5, CENPW, FAM238C, C10orf143, KMT5A, NANOGP8, TIPE3, HRNR, OR3A4P, USP17L9P, DICER1-AS1, FENDRR, ZNF407-AS1, CASC15, WDFY3-AS2, MIRLET7C, MIRLET7G, MIRLET7I, MIR127, MIR129-1, MIR134, MIR136, MIR191, MIR192, MIR193A,
MIR196A1, MIR198, MIR199A1, MIR199A2, MIR19B1, MIR26B, MIR29B1, MIR29B2, MIR30C1, MIR30E, MIR33A, MIR7-1, MIR7-2, MIR7-3, MIR9-3, MIR95, MIR99A, HCG18, BLID, LINC00857, LOC440040, UNC13C, THUMPD3-AS1, NRARP, BECN2,
XRCC6P5, MIR302B, MIR324, MIR328, MIR338, MIR342, MIR370, MIR373, MIR374A, MIR196B, MIR382, RGMB-AS1, DUXAP9, MIR429, MIR449A, H4C15, MIR362, MIR433, MIR452, MIR202, MIR181D, MIR498, MIR520B, MIR520G, MIR500A,
HAS2-AS1, MIR487A, CERNA2, RASSF10, NAP1L6P, XAGE1B, ANXA8, XAGE1A, SFTPA1, GGTLC5P, OCM, MIR545, HNRNPA1P10, MIR421, MIR532, MIR574, MIR577, MIR582, MIR584, MIR592, MIR599, MIR600, MIR601, MIR605, MIR628,
MIR92B, MIR652, MIR655, MIR661, MIR663A, SSX2B, TSPY3, GGTLC3, MAGED4, DEFA1B, USP17L24, USP17L25, USP17L26, USP17L27, USP17L28, USP17L29, USP17L30, GGT2P, SPANXA2, TEX46, NBAT1, SFTPA2, GGTLC4P, RGPD2, MIR454,
MIR769, MIR770, HPP1, MIR300, MIR888, MIR541, MIR873, MIR216B, MIR509-3, MIR937, MIR944, MIR939, HMGA1P6, TMC6, FOXO6, ACTA2-AS1, HOXA-AS3, UXT-AS1, KLLN, ARHGAP31, AD12, CASC11, TSPY10, TMEM238L, MIR1468,
MIR1275, MIR1914, MIR1298, MIR1258, MIR1207, MIR1269A, MIR1294, MIR664A, MIR1236, MIR1323, MIR1251, NCRUPAR, HOTTIP, BOK-AS1, MIR4319, MIR4288, MIR4261, MIR4326, MIR4299, LINC00673, MIR3658, MIR3664, MIR3622A, MIR3908, MIR3651,
PCAT19, GAPLINC, LINC01133, MALINC1, SNHG18, MAGI2-AS3, LINC01672, APELA, HOTAIRM1, OCLN, PCAT6, THORLNC, GIHCG, LINC01605, MICOS10-NBL1, MIR4458, MIR4500, MIR4775, MIR4429, DNM3OS, H3P12, LINC00536, HEIH, FALEC, BANCR,
IFNG-AS1, APOBEC3A_B, FOXP4-AS1, PANDAR, CASC9, NCK1-DT, TRPM2-AS, MIR6775, SIK1B, HAGLROS, TP53COR1, FOXC2-AS1, GACAT3, H19-ICR, DDN-AS1, LINC02303, LINC01638, LINC01852, SNORD138, LINC02605, H3P8, H3P40
